Organism: Homo sapiens
Source: Harmonizome dataset GeneRIF Biological Term Annotations
Set type: biological term
Association: gene-biological term associations from literature-supported statements describing functions of genes
Measurement: association by literature curation

Genes (12):
CXCL8, EDN1, HAVCR1, HLA-A, HLA-B, HLA-DRB1, IL18, IL1B, ILK, NOS3, TLR2, TLR4

Gene set: henoch
